Organism: Drosophila melanogaster
Source: Gene Ontology annotations
Aspect: biological process
Evidence codes: IEP expression pattern

Genes annotated directly (1):
- ect (ectodermal): involved in, IEP PMID:2090376

Further genes annotated to more specific terms (250):
abd-A, Abd-B, ac, Act5C, ago, Alk, Antp, aPKC, apn, arm, ase, barr, baz, betaggt-I, bnl, bowl, brk, bs, bsk, btl, btsz, byn, cad, Cad99C, caps,
CCT3, Cdc42, Cds, CG12605, CG14933, CG17211, CG45105, CHES-1-like, Chi, cnc, cnk, cnn, Col4a1, crb, crn, ct, cv-c, D, da, Dad, DCTN1-p150, Dhc64C, dib, Dlic, dmt,
dnd, Doc1, Doc2, Doc3, dome, dpp, drk, drm, drn, Dsor1, dve, dysf, ecd, EcR, ed, Egfr, emc, esg, fand, fkh, flz, Fmr1, fog, foi, form3,
FoxK, fz, fz2, gammaCOP, garz, GATAe, gbb, Ggamma1, Gp93, grh, Gyc76C, H15, Hakai, Hand, hbs, heca, hh, hkb, Hmgcr, hop, Hph, hry, hth, IA-2, ich,
if, insc, Inx2, jumu, Kah, kkv, klar, knk, Kr, ksr, kug, l(1)sc, lab, Lam, LanB1, LanB2, lin, lin-28, lolal, mbc, Mef2, Membrin, mew, mid, Mkp3,
Mmp1, Mmp2, mmy, Moe, mTor, Mtp, Myo31DF, mys, N, noc, Notum, Nsf2, numb, odd, opa, pan, par-6, pbl, pim, Pngl, pnr, pnt, polo, pon, Ptp10D,
Ptp4E, puc, put, Pvf1, Pvr, pyd, qm, Rab35, Rac1, Rac2, Raf, Ras85D, raw, Rbcn-3A, Rbcn-3B, rhea, Rheb, rho, Rho1, rib, rl, robo1, robo2, rols, S,
Sac1, sad, Sar1, sav, sc, scb, Scr, scrib, scrt, scw, Sec23, Sec24CD, Sec5, seq, Shc, shd, shg, shn, shot, sisA, sli, Slik, Smn, Smurf, sna,
sob, sog, Sos, Sox21a, SPARC, spi, Spn43Aa, spo, sqh, srp, Ssk, stac, Stat92E, stumps, sty, svp, tau, thr, Timp, tin, tio, tkv, tnc, trh, trn,
TSG101, tsh, ttk, tup, twi, Ubx, upd1, Vha100-1, Vha13, Vha26, Vha68-2, VhaAC39-1, VhaAC39-2, VhaPPA1-1, Vhl, vkg, vn, wat, wb, wg, wkd, wor, zip, Zpr1, Zyx

GO term: tube development
The process whose specific outcome is the progression of a tube over time, from its initial formation to a mature structure. Epithelial and endothelial tubes transport gases, liquids and cells from one site to another and form the basic structure of many organs and tissues including lung and trachea, kidney, the mammary gland, the vascular system and the gastrointestinal and urinary-genital tracts.
Identifier: GO:0035295
Parent terms: is a anatomical structure development; part of multicellular organism development
Child terms with annotated genes: embryonic heart tube development (24); tube morphogenesis (179); digestive tract development (111); renal tubule development (64)
